Disease: X-linked recessive hypophosphatemic rickets
Species: Saccharomyces cerevisiae S288C
Database: Alliance of Genome Resources disease annotations
Description: A rickets that has material basis in mutation in the CLCN5 gene on chromosome Xp11.22.
Identifier: DOID:0080353
Parent terms: is a X-linked recessive disease; is a Familial Hypophosphatemic Rickets
Evidence codes: IEA electronic annotation

Associated genes (1):
- GEF1 (Gef1p): implicated via orthology, IEA based on CLCN5 (Hsa)
